Gene set: inferior occipital gyrus, left, superior bank of gyrus
Species: Homo sapiens
Database: Harmonizome dataset Allen Brain Atlas Adult Human Brain Tissue Gene Expression Profiles
Set type: tissue
Association: gene-tissue associations by differential expression of gene across tissues
Measurement: gene expression by microarray

High expression (222):
PJVK, OR2L3, DEFA3, NLRP3, MAT2B, SGCG, OR2L8, DRC4, TDO2, TAS2R10, DCLRE1A, OR2M5, RFPL1, DPP8, LINC00552, ZNF541, LOC100133150, EIF4E1B, NOM1, COX7A1, CUL9, CDKN2C, HHIPL2, DCK, PIP4K2C,
SPIDR, MYSM1, RTKN2, FASTKD3, FCRLB, ACSM3, MTR, FES, ASPM, PNMA3, PTH2R, RABL2A, PTGS1, SLC38A11, LYRM7, GSTT2, TRPM2, ANGPTL8, KIAA0232, LINC00342, ZSCAN5B, KANSL3, RFX8, VCX2, SMUG1,
FOXK1, SLC25A26, TUBGCP5, DPAGT1, PARP11, MCCC1, HMG20A, LMOD3, DDX28, OPRL1, GOLGA1, SYMPK, VCX, STX19, ASMT, POTEF, GUCA1B, FGF12, ATXN7L3B, GOLGA2P3Y, TINAG, TAF1D, S100A8, ADAM32, TRAM2,
GLB1L3, IGFL2, PUS1, EPHA3, CPEB3, ATG5, SYCP2, CTNNAL1, KIF16B, RB1CC1, AADAT, PATE2, PDS5B, CNOT8, OR2L2, PLEKHA5, HTR1F, FBXO33, GOLGA6L9, TNNC2, SBNO2, ZKSCAN8P1, TEX29, SLC4A1AP, IFT172,
GLS, LRRFIP1, TAS2R9, IQCB1, RCN3, RFPL3, COPS7A, TTC21A, LOC283788, KAT2A, HACE1, IFT57, GOT1L1, LOC100128108, NORAD, TDRD1, EIF5, FRMD4A, SLC16A7, SLC39A14, CKAP5, GK, TBCC, KRABD3, CAMTA1,
BHLHE40, DPY19L2, ARL4A, THAP12, MIS18BP1, DHRS11, PRB1, STK35, SIRT5, MCRS1, ATG13, PLEKHA6, ACTR1B, OVGP1, KRR1, SLC35A1, TMEM127, FAM24A, CAMKK1, DSN1, ADORA1, DCTN1-AS1, HERC2, ZSCAN12, SLU7,
DNAJB14, FAXC, TM7SF3, FAM217B, HERC1, SKIDA1, TRIM54, PRB2, GOLGA6L5P, LOC440895, VRK1, ZNF25, CSRNP1, TRERF1, DYNC2I1, COL12A1, PDE4A, PLEKHM2, F8A1, BTBD8, GNMT, DPP4, SETDB2, PTPN5, PDIA5,
SENP3, C1RL, PLEKHA1, C17orf100, TMEM250, FBXO16, ARL3, EXOC8, LOC100289026, SLC22A9, HSFY1, MOGAT1, OR2L13, SH3RF2, NR3C2, BMAL1, AMMECR1, TULP4, TRARG1, VDAC1, PIN4P1, ROCK2, RHBDL3, FDXACB1, NPHP4,
TRIM51G, KRTDAP, NIPAL2, NUF2, FN3KRP, THBS3, RABL2B, SUPT7L, HEXIM1, RPS6KB1, RHOXF1, NAPEPLD, STAT4, MGC12916, FAM228A, RUNDC1, FBXO9, FBXO46, VSNL1, CICP22, NME5, NIM1K

Low expression (436):
H2BC26, H2BC17, MOCOS, PRRX1, H2BC11, H2BC7, H2BC10, H2BC6, H2BC9, H2BC13, CGAS, NTF3, H2BC15, MXRA8, TIGD4, H2BC14, NFATC1, H2AB2, CSNK1A1P1, AHNAK, H2AC11, DAND5, ECHDC3, TGFBI, MS4A6E,
MARCO, NATD1, IRF2BPL, H2BC4, H2AC13, ZNF275, LPAR4, ZNF229, DNAJC3, ATXN1L, H2BC8, PSME1, H2BC3, MIDN, TRAF3IP2, LINC00615, GPR35, FGFR4, STEAP3, ZNF746, MIA, SCIN, LOC100133211, SHPK, POLR2J,
WTIP, KRTAP8-1, ASPG, NTN1, ZNF808, NANP, TP53, MTMR8, EPS8, MASP1, INTS12, MNX1-AS1, NCCRP1, FXR1, NKAIN4, CD44, PCYT1A, PPIB, OR52N4, LIX1L, ZNF570, TRHR, UBE2J1, PAXIP1-AS2, H2AC12,
SUGCT, GDF7, CIMAP1A, ZNF157, H2BC5, EFNA4, PLEKHG4B, H2AC25, CGB1, RIBC1, RHPN2P1, ABHD4, SERPINH1, CNN3, MYD88, TSTD3P, CRLF2, BTN2A3P, RPN2, MAMSTR, SMARCE1, DHTKD1, MT1F, TP73, HSD3B7,
TMEM167A, FCGBP, XPNPEP2, SPTSSA, TWIST2, SPNS3, PLXNA3, PLA2G12A, APOBEC3G, GPRIN3, SNX18, ADCYAP1R1, PGM5, PRTG, ADAM29, SMPDL3B, CALD1, LRRC72, LILRA3, LOC79999, RPL39, PDE3A, ARHGAP4, ACKR2, ZNF703,
SHOX, CSNK1D, OTOS, NPB, UBA52, CBARP, TMEM238, PYGO1, PPY, OGN, H1-2, TTR, PCDHGC3, MIR99AHG, LOC644422, BTN3A2, IKZF5, FAM167A-AS1, TAS2R60, H2AC15, MMGT1, PGM5-AS1, CTU1, CEP83-DT, H2AC20,
PAQR7, PIMREG, MUC1, H2AC7, SLC12A1, COA4, WWOX, ZBTB10, PTTG1IP, ERC1, LOC392264, MUC3B, UBE2E1, PTGER1, ARHGEF40, SULT1C4, TACR2, PCDHGC4, CELF6, MMP14, STT3B, PLD2, SLC5A5, ELOVL2, H2AC6,
KRTAP12-4, OPLAH, ACTBL2, CAPZA1, FGF6, LINC01144, S1PR1, GDPD4, S100A14, CLDN6, TIMP1, PAX9, SLC17A3, MTNR1A, POLR2L, CD2, MMP11, SMIM30, GALR2, LRIT1, GMNC, MESD, UTP20, POLR2J2, IGSF10,
KLK12, EIF2B3, CCL5, MLC1, ZNF311, C16orf78, ARMH3, IFT88, PBDC1, NEBL, TMEM89, CDK15, SLC38A12, GUCY2GP, WDFY2, EPHX3, YBX1, KRTAP19-5, CWC15, TMEM182, ATF7IP, NIBAN2, MTARC1, ELOVL5, ZNF735,
TDRG1, TMX1, LOC388849, ROBO1, HOXC11, MPZL1, HSPB2, LAT2, PHEX, DBI, EMP3, FGF4, TACSTD2, SOX14, ARTN, TENM1, APLNR, SPI1, SNTB1, EFEMP1, PDIA3, ZNF621, DAB2, SLC26A2, HOGA1,
HSD17B14, GUCA2A, NECTIN2, ZNF844, UPK3B, F10, LINC00886, ANKRD53, ALDH9A1, MAP2K7, TXNDC15, ZNF474, IL1R1, CDHR5, C20orf144, TAT, ACAP1, NF1, FXYD1, TZMP1, TRIOBP, EIF5A, PPP2R1B, SLC19A1, PRRG4,
TSPAN18, NACC2, H2AC21, SMAGP, EN2, ADIG, EXOSC3, RNF151, ZNF841, SLC2A10, TSPAN2, SGCB, ZNF701, STIMATE, MYORG, MPZ, LMCD1, CCDC166, ST6GALNAC2, TAC4, MOB1A, COL3A1, H2AC16, H4C8, LYPLAL1,
WEE1, PAPOLA, NTN3, MTSS2, GJB2, FGFR1, WT1-AS, GPRC5C, CD99, LINC00921, ZNF480, CEP70, GRID2, NSMCE1, ITGAL, SSR3, SPDYA, EXOC5, IL17RB, ABL1, NDUFV3, HCST, SRGAP1, PLCB3, PTBP1,
KCND1, CEACAM4, ZBTB37, STAT5B, KCTD7, TPM4, SCIMP, NAIP, HSPB1, TIMM8B, PRSS53, SFMBT2, ZNF704, APOE, LCN12, HCG9, TMEM52, SERPINB9P1, RAB38, DEFB124, F2RL1, TIMCCP1, TEAD1, PRF1, AK3,
GTF2IRD2P1, PRSS45P, LRP1, LCE4A, VMAC, IMPDH2, PLA2G2D, ARRB1, OR2A9P, FCGR3B, CA12, LPP, EPHX1, MYL6, SLC16A3, FERMT2, PLEKHO2, ZNF83, GJD3, MNX1, PRR23A, IPO8, SUGT1, FBXL19-AS1, ITGB4,
SPART-AS1, KCNMB1, ZNF572, RGPD8, RDH16, CYP2W1, SMO, ATP1B2, TCEA1, ZNF860, FBXL8, NRL, SBK1, OS9, PCNX3, CBLC, NUPR1, NFATC4, PLPP4, F11, S100A13, POGLUT3, LMNTD2, DERL3, OGFOD1,
SF3B4, COL4A3, KIR3DL1, CEPT1, ZFAND6, SDC2, NBEAL1, SCML4, SLITRK6, RLN2, MRPL23, POFUT1, TH, CASP12, IL17RD, ITPRID1, TICAM2, PRMT6, CNMD, SYT9, TRIL, LAMB2, RD3, HDGFL1, OR10Q1,
CCL17, RAB8A, NHERF1, HLCS, SLC22A12, MOB3A, TLX1, IL21R, FRS2, TYMP, SHISAL2A
